central plaque of mitotic spindle pole body
Schizosaccharomyces pombe, Gene Ontology annotations

One of three laminate structures that form the mitotic spindle pole body; the inner plaque is on the nuclear face of the spindle pole body.

Identifier: GO:0061493
Parent terms: is a central plaque of spindle pole body; part of mitotic spindle pole body
Aspect: cellular component
Evidence codes: IBA biological aspect of ancestor; IDA direct assay

Genes annotated directly (3):
- cam1 (calmodulin): is active in, IDA (existence overlaps mitotic M phase) PMID:28619713
- pcp1 (gamma tubulin complex linker, pericentrin/kendrin Pcp1): is active in, IDA (existence overlaps mitotic M phase) PMID:28619713
- ppc89 (protein Ppc89): is active in, IDA (existence overlaps mitotic M phase) PMID:28619713; IBA
